# Non-classic congenital lipoid adrenal hyperplasia due to STAR deficency

Organism: Homo sapiens
Source: Orphanet rare diseases and associated genes

Associated genes (1):
- STAR (steroidogenic acute regulatory protein): disease-causing germline mutation(s) (loss of function), PMID:20444910

Identifier: ORPHA:325529
Parent terms: is a Congenital lipoid adrenal hyperplasia due to STAR deficency; is a Rare male infertility due to adrenal disorder of genetic origin; is a Rare male infertility due to adrenal disorder
